# bile acid:sodium symporter activity

Organism: Canis lupus familiaris
Source: Gene Ontology annotations
Aspect: molecular function
Evidence codes: IBA biological aspect of ancestor; IEA electronic annotation

Enables the transfer of a solute or solutes from one side of a membrane to the other according to the reaction: bile acid(out) + Na+(out) = bile acid(in) + Na+(in).

Genes annotated directly (5):
- SLC10A6 (solute carrier family 10 member 6): enables, IBA; IEA
- SLC10A1 (solute carrier family 10 member 1): enables, IBA; IEA
- SLC10A4 (solute carrier family 10 member 4): enables, IEA
- SLC10A3 (solute carrier family 10 member 3): enables, IEA
- SLC10A2 (solute carrier family 10 member 2): enables, IEA

Identifier: GO:0008508
Synonyms: sodium/bile acid symporter activity
Parent terms: is a organic acid:sodium symporter activity; is a bile acid transmembrane transporter activity; is a secondary active monocarboxylate transmembrane transporter activity
